myotonic dystrophy type 1
Homo sapiens, Rat Genome Database disease ontology annotations

A myotonic disease that is characterized by progressive muscle wasting and weakness affecting the distal skeletal and smooth muscles of lower legs, hands, neck, and face along with myotonia and cataracts and has material basis in the autosomal dominant inheritance of the DMPK gene containing an expansion of a CTG trinucleotide repeat in the non-coding region.

Identifier: DOID:11722
Synonyms: congenital myotonic dystrophies; congenital myotonic dystrophy; DM; DM1; dystrophia myotonica; dystrophia myotonica 1
Parent terms: is a myotonic disease; is a Nervous System Heredodegenerative Disorders
Child terms with annotated genes: Axenfeld-Rieger syndrome type 1 (2)
Evidence codes: IAGP association of genotype and phenotype; IEP expression pattern; ISS sequence or structural similarity

Genes annotated directly (3):
- DMPK (DM1 protein kinase): IAGP from ClinVar; IAGP from OMIM; IAGP from ClinVar PMID:18414213; 3 more
- RBFOX2 (RNA binding fox-1 homolog 2): IEP PMID:32109384
- LDB3 (LIM domain binding 3): IEP PMID:24878509

Further genes annotated to more specific terms (2):
HMGN2, PITX2
